# structural molecule activity

Organism: Escherichia coli K-12
Source: Gene Ontology annotations
Aspect: molecular function
Evidence codes: IEA electronic annotation; ISS sequence or structural similarity

The action of a molecule that contributes to the structural integrity of a complex.

Genes annotated directly (4):
- eutK (putative structural protein, ethanolamine utilization microcompartment): enables, ISS PMID:20044574
- eutS (putative ethanolamine catabolic microcompartment shell protein EutS): enables, ISS PMID:20044574
- eutL (putative structural protein, ethanolamine utilization microcompartment): enables, IEA; ISS PMID:20044574
- eutM (putative ethanolamine catabolic microcompartment shell protein EutM): enables, ISS PMID:20044574

Genes annotated directly: enables, IEA (7):
- flgI (flagellar P-ring protein)
- fliE (flagellar protein FliE)
- fliC (flagellar filament structural protein)
- flgL (flagellar hook-filament junction protein 2)
- stfQ (putative prophage side tail fiber protein StfQ)
- stfR (putative prophage side tail fiber protein StfR)
- flgK (flagellar hook-filament junction protein 1)

Further genes annotated to more specific terms (63):
- H-NS
- hupA (DNA-binding protein HU-alpha)
- hupB (DNA-binding protein HU-beta)
- ihfA (integration host factor subunit alpha)
- ihfB (integration host factor subunit beta)
- rplA (50S ribosomal subunit protein L1)
- rplB (50S ribosomal subunit protein L2)
- rplC (50S ribosomal subunit protein L3)
- rplD (50S ribosomal subunit protein L4)
- rplE (50S ribosomal subunit protein L5)
- rplF (50S ribosomal subunit protein L6)
- rplI (50S ribosomal subunit protein L9)
- rplJ (50S ribosomal subunit protein L10)
- rplK (50S ribosomal subunit protein L11)
- rplL (50S ribosomal subunit protein L12)
- rplM (50S ribosomal subunit protein L13)
- rplN (50S ribosomal subunit protein L14)
- rplO (50S ribosomal subunit protein L15)
- rplP (50S ribosomal subunit protein L16)
- rplQ (50S ribosomal subunit protein L17)
- rplR (50S ribosomal subunit protein L18)
- rplS (50S ribosomal subunit protein L19)
- rplT (50S ribosomal subunit protein L20)
- rplU (50S ribosomal subunit protein L21)
- rplV (50S ribosomal subunit protein L22)
- rplW (50S ribosomal subunit protein L23)
- rplX (50S ribosomal subunit protein L24)
- rplY (50S ribosomal subunit protein L25)
- rpmA (50S ribosomal subunit protein L27)
- rpmB (50S ribosomal subunit protein L28)
- rpmC (50S ribosomal subunit protein L29)
- rpmD (50S ribosomal subunit protein L30)
- rpmE (50S ribosomal subunit protein L31)
- rpmF (50S ribosomal subunit protein L32)
- rpmG (50S ribosomal subunit protein L33)
- rpmH (50S ribosomal subunit protein L34)
- rpmI (50S ribosomal subunit protein L35)
- rpmJ (50S ribosomal subunit protein L36)
- rpsA (30S ribosomal subunit protein S1)
- rpsB (30S ribosomal subunit protein S2)
- rpsC (30S ribosomal subunit protein S3)
- rpsD (30S ribosomal subunit protein S4)
- rpsE (30S ribosomal subunit protein S5)
- rpsF (30S ribosomal subunit protein S6)
- rpsG (30S ribosomal subunit protein S7)
- rpsH (30S ribosomal subunit protein S8)
- rpsI (30S ribosomal subunit protein S9)
- rpsJ (30S ribosomal subunit protein S10)
- rpsK (30S ribosomal subunit protein S11)
- rpsL (30S ribosomal subunit protein S12)
- rpsM (30S ribosomal subunit protein S13)
- rpsN (30S ribosomal subunit protein S14)
- rpsO (30S ribosomal subunit protein S15)
- rpsP (30S ribosomal subunit protein S16)
- rpsQ (30S ribosomal subunit protein S17)
- rpsR (30S ribosomal subunit protein S18)
- rpsS (30S ribosomal subunit protein S19)
- rpsT (30S ribosomal subunit protein S20)
- rpsU (30S ribosomal subunit protein S21)
- stpA (DNA-binding transcriptional repressor StpA with RNA chaperone activity)
- yhgF (RNA-binding protein YhgF)
- ykgM (50S ribosomal subunit protein L31B)
- ykgO (50S ribosomal subunit protein L36B)

Identifier: GO:0005198
Parent terms: is a molecular_function
Child terms with annotated genes: structural constituent of ribosome (57); structural constituent of chromatin (6)
